sex determination
Mus musculus, miEAA, miRPathDB GO Biological process mature

microRNAs (2):
- mmu-miR-503-5p
- mmu-miR-664-3p
